Naja mossambica: curated Gene Ontology annotations
Source: UniProt-GOA
Evidence codes: EXP inferred from experiment; IDA direct assay

negative regulation of blood coagulation (biological process, GO:0030195)
- Q10749 (Snake venom metalloproteinase-disintegrin-like mocarhagin): involved in, IDA PMID:8664285

extracellular region (cellular component, GO:0005576)
- Q10749: located in, IDA PMID:8664285
- P01431 (Short neurotoxin 1): located in, EXP PMID:923577
- P01432 (Short neurotoxin 3): located in, EXP PMID:923577
- P25517 (Cytotoxin 5): located in, EXP PMID:6353198
- P01452 (Cytotoxin 4): located in, EXP PMID:4834686

peptidase activity (molecular function, GO:0008233)
- Q10749: enables, IDA PMID:8664285

zinc ion binding (molecular function, GO:0008270)
- Q10749: enables, IDA PMID:8664285
